Transcription factor: PA2G4 (proliferation-associated 2G4)
Species: Homo sapiens
Database: ChEA3 tissue library, innate immunity
Content: genes co-expressed with the factor in samples of this tissue

Co-expressed genes (300):
NAT10, FBL, NME1, CDC25A, PDCD11, PGAM5, SKA3, DKC1, MCM4, BRIX1, PAICS, UTP4, CCT5, TERT, NOP14, NOP56, CS, CCT3, MYC, CHAF1A, POLQ, LYAR, GCSHP5, FARSB, CDC6,
NOP58, RAD54L, GPATCH4, RAN, NOLC1, MYBL2, PRPF19, RANBP1, FOXM1, RUMY3, BRCA1, TICRR, CSE1L, MCM8, PPIL1, GMPS, PUS7, MCM6, UBE2C, EIF3C, VARS1, PSME3, CCDC86, POLD2, TRAP1,
MCM7, SRPK1, MKI67, NDC1, SRM, TFDP1, MCM10, DDX21, PHB1, MCM3, MRTO4, SF3B3, NOC2L, DTL, ORC1, PLK1, PSMG1, NOB1, CCT2, FANCI, POLR1A, DDX55, UHRF1, MND1, ABCF2,
RFWD3, NLE1, PRMT1, PFAS, PUM3, DDX18, IGLL1, KNTC1, C1QBP, NUTF2, MYBBP1A, TWNK, STIL, HPDL, TCOF1, CDCA8, KPNA2, PRMT5, ILF2, RECQL4, RCC1, MRPL3, FEN1, GNL3, RP11-423H2.1,
NELFCD, RPL6, NCAPD3, SLFN13, DDX11, GINS1, AURKA, HNRNPAB, GEMIN5, ISG20L2, PLK4, UBE2T, UTP20, KIF2C, CCT6A, CDT1, METAP1D, NOL11, WDR12, BUB1B, MAD2L1, TTK, GART, EIF5A, BLM,
KIF11, SRP72, PARPBP, EXOSC2, GTSF1, CDCA7, NUP155, CENPO, GTSE1, UCK2, ESCO2, BORA, PPIA, POLE, NUF2, TCP1, GMNN, HEATR1, APEX1, RUMY2, KIF14, ATAD2, IPO4, RPL4, SHCBP1,
RFC3, POLR3G, RPF2, CEP72, UMPS, TPX2, CHCHD4, PRR11, CCT7, BANF1, EXO1, SNRPA, MCM2, XRCC6, RP11-381E24.1, CDCA3, ESPL1, ANAPC1, TMPO, CDCA2, RSL1D1, RIOK1, ASPM, RP11-599J14.2, DSCC1,
KNSTRN, NAA15, TOP2A, CIP2A, NCAPG2, PPP5C, TIMELESS, SLC25A10, TAF4B, PBK, KIF20B, GINS2, KNL1, HJURP, MDH2, URB1, NEIL3, LRRC59, NCAPD2, KARS1, PTMA, CCT8, E2F8, PPAT, TMEM201,
USP39, RPS3, NUSAP1, ZWINT, NOM1, FANCA, PRC1, DEPDC1, RPLP0, USP10, TUBB, RP11-551L14.8, RPL7A, URB2, POLR1B, WDHD1, POP1, WDR3, CDK4, NCAPG, RPL14, VRK1, PSMB2, ATAD3A, CCNE1,
CDH24, CKAP2L, RRM1, BAG2, HMMR, BIRC5, CEP55, WDR62, HSPA8, KIF18B, RNPS1, POLE2, MDC1, NME2, SLC35F2, NUP205, MTFR2, MIS18A, RPS2, CCT4, NUCB2, BAZ1B, CENPN, SF3A3, BZW2,
ATIC, CAD, CYB5B, SUV39H1, AURKB, UTP14A, EIF3B, AC005682.6, SIGLEC29P, CCNA2, HROB, SNX18P7, RPL12P10, SLC29A2, NSUN2, NUP153, E2F1, XPO5, LRPPRC, SIGLEC28P, EIF3I, BUB1, MYO19, PRAC2, POLR3B,
GNG13, BOP1, NOP2, GAR1, OGFOD1, RBL1, GEMIN4, WDR4, WDR75, SGO2, CDK1, IFITM5, CDCA5, RAD51, EIF2S2, HDGF, DDN, RPS7, KHSRP, NUP37, MNX1, POLR1G, EEF1B2, TSLIG3A, AIMP1
